Organism: Homo sapiens
Source: Harmonizome
Disease-gene interactions from manually curated literature

## Ectodermal Dysplasia, Hypohidrotic, Autosomal Recessive
Genes: EDAR, EDARADD

## Radioulnar Synostosis with Amegakaryocytic Thrombocytopenia
Genes: HOXA11

## Deafness, Autosomal Recessive 7
Genes: TMC1

## Chylomicron retention disease
Chylomicron retention disease (CRD) is a type of familial hypocholesterolemia characterized by malnutrition, failure to thrive, growth failure, vitamin E deficiency and hepatic, neurologic and ophthalmologic complications. (Orphanet Rare Disease Ontology, Orphanet_71)
Genes: SAR1B

## Pancreatic Agenesis, Congenital
Genes: PDX1, PTF1A

## THYROID-STIMULATING HORMONE LEVEL QUANTITATIVE TRAIT LOCUS 1
Genes: TSHQTL1

## Deafness, Autosomal Recessive 14
Genes: DFNB14

## Hypothyroidism, Congenital, Nongoitrous, 2
Genes: PAX8

## Laterality Defects, Autosomal Dominant
Genes: LATD

## Pharyngeal Neoplasms
Genes: ADH7, ADH1B

## Immune dysfunction with T-cell inactivation due to calcium entry defect 2
Genes: STIM1

## Meningioma, familial
Genes: SMARCE1, NF2, MN1, PTEN

## Cataract, posterior polar, 4
Genes: PITX3

## Ceroid lipofuscinosis, neuronal 9
Genes: CLN9

## SODIUM SERUM LEVEL QUANTITATIVE TRAIT LOCUS 1
Genes: TRPV4

## Hypotrichosis simplex
Hypotrichosis simplex (HS) or hereditary hypotrichosis simplex (HHS) is characterized by reduced pilosity over the scalp and body (with sparse, thin, and short hair) in the absence of other anomalies. (Orphanet Rare Disease Ontology, Orphanet_55654)
Genes: LPAR6, APCDD1, TGIF1

## Tuberous Sclerosis
OMIM mapping confirmed by DO. [LS]. (Human Disease Ontology, DOID_13515)
Genes: IFNG, TSC1, TSC2

## Nystagmus 2, congenital, autosomal dominant
Genes: NYS2

## Phosphoglycerate Dehydrogenase Deficiency
A serine deficiency that has_material_basis_in deficiency of phosphoglycerate dehydrogenase which results in a disruption of L-serine biosynthesis. (Human Disease Ontology, DOID_0050722)
Genes: PHGDH

## Bulbospinal neuronopathy, X-linked recessive
Genes: AR

## Brugada Syndrome 8
Genes: HCN4

## Ichthyosis, Lamellar
Genes: ALOX12B, ALOXE3, ABCA12, TGM1

## Enterokinase Deficiency
Genes: TMPRSS15

## Beta-Hydroxyisobutyryl CoA Deacylase Deficiency
Genes: HIBCH

## Corneal Dystrophy, Endothelial, X-Linked
Genes: XECD

## Deafness, Autosomal Recessive 65
Genes: DFNB65

## Mandibuloacral dysplasia with type A lipodystrophy
Genes: LMNA, MMP9

## Immunodeficiency due to Defect in MAPBP-Interacting Protein
Genes: LAMTOR2

## Congenital Disorder Of Glycosylation, Type IIH
Genes: COG8

## Mental Retardation, X-Linked, Syndromic 12
Genes: MRXS12


Collection: CTD Gene-Disease Associations
